FRS9 binding targets
Arabidopsis thaliana, Plant Cistrome DAP-seq (O'Malley et al. 2016)

Family: ND
Product: FAR1-related sequence 9
GEO sample: GSM1925613
Assay: DAP-seq on native, methylated leaf genomic DNA
Peaks: 3662
Target rule: peak summit from 1,000 bp upstream to 200 bp downstream of the gene start

Genes with a peak near their start (2123):
5PTase12, 5PTASE13, 5PTase14, A/N-InvD, AAC1, AAP1, AAPT2, ABCB15, ABCB19, ABCD1, ABCG14, ABCG21, ABCG32, ABCG34, ABI4, ABS2, ACA11, ACA2, ACC1, ACO2, ACS7, ACT8, ADSS, AFB2, AFB3,
AFB5, AGC2-1, AGG3, AGL16, AGL17, AGL21, AGL24, AGL41, AGL6, AGL67, AGL8, AGO1, AGO5, AGO7, AGP27, AGP4, AGP7, AGT3, AHG2, AIL5, AIL6, AILP1, AIRP2, AKINBETA1, AL2,
AL4, AlaAT1, ALATS, ALDH11A3, ALDH2C4, ALDH3F1, ALE2, ALG12, ALY1, AMP1, AMT1;3, AN3, ANL2, AP3, APD2, APL, APL2, APT5, ARABIDILLO-1, ARAC1, AREB3, ARF10, ARF4, ARF6, ARF8,
ARI15, ARL1, ARP1, ARPN, ARR15, ARV1, AS2, ASHH4, AT-HSFB2B, AT1G01150, AT1G01490, AT1G01725, AT1G01730, AT1G01830, AT1G02060, AT1G02570, AT1G03106, AT1G03260, AT1G03270, AT1G03520, AT1G03590, AT1G03700, AT1G04150, AT1G04210, AT1G04470,
AT1G04650, AT1G04680, AT1G04770, AT1G05030, AT1G05136, AT1G05205, AT1G05210, AT1G05370, AT1G05430, AT1G05520, AT1G05640, AT1G05805, AT1G05950, AT1G05960, AT1G06200, AT1G06210, AT1G06320, AT1G06475, AT1G06700, AT1G06890, AT1G08210, AT1G08230, AT1G08270, AT1G08280, AT1G08760,
AT1G09250, AT1G09330, AT1G09390, AT1G09600, AT1G09910, AT1G10020, AT1G10150, AT1G10610, AT1G10820, AT1G10890, AT1G11120, AT1G11145, AT1G11390, AT1G11480, AT1G11572, AT1G11710, AT1G11900, AT1G11990, AT1G12010, AT1G12120, AT1G12380, AT1G12390, AT1G12790, AT1G13360, AT1G13990,
AT1G14630, AT1G14710, AT1G14730, AT1G14970, AT1G15165, AT1G15170, AT1G15230, AT1G15240, AT1G16080, AT1G16170, AT1G16180, AT1G16260, AT1G16500, AT1G16750, AT1G16840, AT1G16858, AT1G16860, AT1G16930, AT1G16960, AT1G17930, AT1G17970, AT1G18160, AT1G18290, AT1G18360, AT1G18660,
AT1G19330, AT1G20170, AT1G20180, AT1G20640, AT1G20670, AT1G21920, AT1G22403, AT1G22651, AT1G23110, AT1G23120, AT1G23680, AT1G24267, AT1G24480, AT1G25422, AT1G26100, AT1G26460, AT1G26470, AT1G26558, AT1G26920, AT1G27640, AT1G27660, AT1G27850, AT1G27870, AT1G27880, AT1G28260,
AT1G28280, AT1G28281, AT1G28390, AT1G29160, AT1G29290, AT1G29530, AT1G29540, AT1G29980, AT1G30475, AT1G30820, AT1G31040, AT1G31310, AT1G31410, AT1G31520, AT1G31620, AT1G32030, AT1G32190, AT1G32700, AT1G33350, AT1G33360, AT1G33420, AT1G33615, AT1G34270, AT1G34320, AT1G35516,
AT1G35830, AT1G38131, AT1G42960, AT1G43330, AT1G44020, AT1G44760, AT1G45207, AT1G47380, AT1G47740, AT1G48090, AT1G48330, AT1G48405, AT1G48598, AT1G48960, AT1G48990, AT1G49010, AT1G49032, AT1G49050, AT1G49580, AT1G50340, AT1G50350, AT1G50620, AT1G50650, AT1G50830, AT1G51210,
AT1G51560, AT1G51745, AT1G52130, AT1G52420, AT1G52510, AT1G52910, AT1G53180, AT1G53190, AT1G53250, AT1G53380, AT1G53950, AT1G53970, AT1G54200, AT1G54217, AT1G54280, AT1G54730, AT1G54740, AT1G55265, AT1G55360, AT1G55675, AT1G55680, AT1G55760, AT1G55820, AT1G55840, AT1G57670,
AT1G57850, AT1G58120, AT1G58122, AT1G58170, AT1G58235, AT1G59453, AT1G59740, AT1G60670, AT1G61260, AT1G61795, AT1G61840, AT1G62680, AT1G62970, AT1G63100, AT1G63170, AT1G63410, AT1G63480, AT1G64190, AT1G64235, AT1G65090, AT1G66940, AT1G67510, AT1G67530, AT1G67950, AT1G68220,
AT1G68360, AT1G68400, AT1G68670, AT1G68770, AT1G68810, AT1G69360, AT1G69420, AT1G69760, AT1G71490, AT1G71500, AT1G71700, AT1G72180, AT1G72210, AT1G72410, AT1G72430, AT1G72510, AT1G72570, AT1G72660, AT1G72740, AT1G72820, AT1G72880, AT1G72900, AT1G73050, AT1G73066, AT1G73470,
AT1G73760, AT1G73770, AT1G73950, AT1G73980, AT1G74400, AT1G74870, AT1G75060, AT1G75400, AT1G76020, AT1G76065, AT1G76070, AT1G76380, AT1G76520, AT1G76700, AT1G76770, AT1G76810, AT1G77170, AT1G77200, AT1G77220, AT1G77330, AT1G77480, AT1G77620, AT1G77810, AT1G78040, AT1G78260,
AT1G78420, AT1G78560, AT1G78620, AT1G78880, AT1G78882, AT1G78890, AT1G78895, AT1G79030, AT1G79060, AT1G79870, AT1G79910, AT1G79980, AT1G79990, AT1G80510, AT1G80870, AT2G01010, AT2G01023, AT2G01160, AT2G01300, AT2G01310, AT2G01480, AT2G02023, AT2G02030, AT2G03350, AT2G03570,
AT2G04495, AT2G04865, AT2G05760, AT2G06000, AT2G06002, AT2G07180, AT2G07687, AT2G08986, AT2G11620, AT2G12400, AT2G12557, AT2G12646, AT2G12875, AT2G12880, AT2G13430, AT2G13547, AT2G14115, AT2G14878, AT2G15029, AT2G15440, AT2G15555, AT2G15580, AT2G15760, AT2G15950, AT2G15960,
AT2G16250, AT2G16580, AT2G16870, AT2G16955, AT2G16960, AT2G17160, AT2G17300, AT2G17530, AT2G18090, AT2G18630, AT2G18750, AT2G19090, AT2G19180, AT2G19270, AT2G19280, AT2G19660, AT2G19730, AT2G20100, AT2G20270, AT2G20360, AT2G20380, AT2G20480, AT2G20921, AT2G21120, AT2G21300,
AT2G21380, AT2G21480, AT2G21720, AT2G22080, AT2G22650, AT2G22660, AT2G23060, AT2G23070, AT2G23300, AT2G23520, AT2G24800, AT2G24960, AT2G25430, AT2G25800, AT2G26340, AT2G26780, AT2G26850, AT2G27060, AT2G27090, AT2G27240, AT2G27410, AT2G27720, AT2G27750, AT2G27930, AT2G28150,
AT2G28315, AT2G28625, AT2G28690, AT2G29210, AT2G29600, AT2G29840, AT2G29850, AT2G30090, AT2G30350, AT2G30740, AT2G30933, AT2G31218, AT2G31580, AT2G31585, AT2G31820, AT2G32070, AT2G32560, AT2G32710, AT2G33170, AT2G33410, AT2G33420, AT2G33847, AT2G34170, AT2G34360, AT2G34820,
AT2G35155, AT2G35430, AT2G35490, AT2G35640, AT2G35733, AT2G35736, AT2G35738, AT2G35850, AT2G36026, AT2G36110, AT2G36130, AT2G36261, AT2G36670, AT2G37035, AT2G37400, AT2G37585, AT2G37680, AT2G37690, AT2G37930, AT2G38010, AT2G38070, AT2G38090, AT2G38300, AT2G38365, AT2G38646,
AT2G38660, AT2G38970, AT2G39300, AT2G40070, AT2G40640, AT2G40802, AT2G40820, AT2G40990, AT2G41330, AT2G41820, AT2G41960, AT2G41970, AT2G42510, AT2G43018, AT2G43090, AT2G43370, AT2G43375, AT2G43386, AT2G43470, AT2G43800, AT2G43945, AT2G43960, AT2G44500, AT2G44730, AT2G44735,
AT2G45120, AT2G45161, AT2G45340, AT2G45520, AT2G45530, AT2G45540, AT2G46000, AT2G46290, AT2G46300, AT2G46810, AT2G47360, AT2G47440, AT2G47485, AT2G47630, AT2G47670, AT2G48000, AT2G48030, AT3G01175, AT3G01300, AT3G01850, AT3G01860, AT3G02060, AT3G02510, AT3G02750, AT3G02880,
AT3G02890, AT3G02930, AT3G03130, AT3G03140, AT3G03160, AT3G03330, AT3G03440, AT3G03550, AT3G03680, AT3G04350, AT3G04440, AT3G04480, AT3G04485, AT3G04830, AT3G05220, AT3G05320, AT3G05760, AT3G05900, AT3G05936, AT3G05980, AT3G06070, AT3G06142, AT3G06145, AT3G06270, AT3G06760,
AT3G06778, AT3G06868, AT3G06880, AT3G07510, AT3G07570, AT3G07580, AT3G07590, AT3G07760, AT3G08030, AT3G08505, AT3G08600, AT3G08610, AT3G08670, AT3G08890, AT3G09000, AT3G09032, AT3G09035, AT3G09100, AT3G09570, AT3G09595, AT3G09980, AT3G10020, AT3G10040, AT3G10195, AT3G10200,
AT3G10240, AT3G10320, AT3G10470, AT3G11060, AT3G11070, AT3G11180, AT3G11490, AT3G11580, AT3G11600, AT3G11770, AT3G11830, AT3G12020, AT3G12290, AT3G12710, AT3G12760, AT3G12830, AT3G12950, AT3G12955, AT3G12965, AT3G13223, AT3G13224, AT3G13275, AT3G13277, AT3G13510, AT3G13900,
AT3G14100, AT3G14172, AT3G14780, AT3G14981, AT3G15110, AT3G15111, AT3G15480, AT3G15650, AT3G15940, AT3G16060, AT3G16370, AT3G17090, AT3G19100, AT3G19540, AT3G19740, AT3G19950, AT3G20200, AT3G20270, AT3G20280, AT3G21351, AT3G22810, AT3G23090, AT3G23690, AT3G23740, AT3G23750,
AT3G24040, AT3G24450, AT3G24670, AT3G24840, AT3G25099, AT3G25120, AT3G25130, AT3G26670, AT3G26730, AT3G27180, AT3G27250, AT3G27480, AT3G27700, AT3G28040, AT3G28690, AT3G29075, AT3G29180, AT3G29410, AT3G30580, AT3G31068, AT3G31401, AT3G32040, AT3G32160, AT3G41979, AT3G42060,
AT3G42130, AT3G43291, AT3G43420, AT3G44050, AT3G44370, AT3G44610, AT3G44780, AT3G44820, AT3G45030, AT3G45040, AT3G45050, AT3G45850, AT3G45851, AT3G46430, AT3G46570, AT3G46720, AT3G46750, AT3G46770, AT3G47160, AT3G47190, AT3G47480, AT3G47680, AT3G47800, AT3G47890, AT3G47980,
AT3G48120, AT3G48185, AT3G48230, AT3G48275, AT3G48410, AT3G48800, AT3G48810, AT3G48980, AT3G50200, AT3G50682, AT3G50685, AT3G50780, AT3G51390, AT3G51400, AT3G51670, AT3G52070, AT3G52130, AT3G52240, AT3G52250, AT3G52320, AT3G53170, AT3G53310, AT3G53342, AT3G53960, AT3G54625,
AT3G54740, AT3G54910, AT3G55020, AT3G55050, AT3G55390, AT3G55540, AT3G55780, AT3G55960, AT3G56460, AT3G56470, AT3G56480, AT3G56760, AT3G56880, AT3G56920, AT3G57060, AT3G57062, AT3G57160, AT3G57360, AT3G57400, AT3G57500, AT3G57620, AT3G58000, AT3G58050, AT3G58510, AT3G58610,
AT3G58820, AT3G59020, AT3G59110, AT3G59480, AT3G59540, AT3G59680, AT3G59910, AT3G59950, AT3G60075, AT3G60150, AT3G60200, AT3G60647, AT3G60650, AT3G60670, AT3G60850, AT3G61280, AT3G61670, AT3G61678, AT3G61680, AT3G61898, AT3G62220, AT3G62570, AT3G62860, AT3G63210, AT4G01280,
AT4G01460, AT4G01570, AT4G02100, AT4G02480, AT4G02482, AT4G02485, AT4G02540, AT4G02910, AT4G03100, AT4G03260, AT4G03620, AT4G04077, AT4G05490, AT4G07408, AT4G08097, AT4G09670, AT4G09830, AT4G09940, AT4G11450, AT4G11950, AT4G11970, AT4G12050, AT4G12640, AT4G12990, AT4G13040,
AT4G13200, AT4G13210, AT4G13540, AT4G13990, AT4G14120, AT4G14350, AT4G14360, AT4G14530, AT4G14720, AT4G14740, AT4G14990, AT4G16040, AT4G16050, AT4G16140, AT4G16355, AT4G16500, AT4G16510, AT4G16610, AT4G16840, AT4G17000, AT4G17070, AT4G17085, AT4G17098, AT4G17560, AT4G17650,
AT4G17720, AT4G17900, AT4G17950, AT4G18460, AT4G18465, AT4G18500, AT4G18501, AT4G18820, AT4G18970, AT4G20320, AT4G20460, AT4G20790, AT4G21192, AT4G21500, AT4G21720, AT4G21740, AT4G22190, AT4G22290, AT4G22350, AT4G22360, AT4G22800, AT4G22980, AT4G23860, AT4G24060, AT4G24140,
AT4G24320, AT4G24760, AT4G24790, AT4G24805, AT4G25433, AT4G26180, AT4G26630, AT4G27380, AT4G27610, AT4G27875, AT4G27880, AT4G28060, AT4G28070, AT4G28100, AT4G28703, AT4G29050, AT4G29100, AT4G29240, AT4G30090, AT4G30400, AT4G30660, AT4G30662, AT4G30970, AT4G30975, AT4G31230,
AT4G31280, AT4G31290, AT4G31350, AT4G31570, AT4G31980, AT4G32030, AT4G32060, AT4G32290, AT4G32295, AT4G32510, AT4G32530, AT4G33040, AT4G33080, AT4G33160, AT4G33565, AT4G34220, AT4G34265, AT4G34320, AT4G34400, AT4G34480, AT4G34555, AT4G35510, AT4G36180, AT4G36190, AT4G36470,
AT4G36500, AT4G37100, AT4G37560, AT4G37810, AT4G37850, AT4G38340, AT4G38495, AT4G38730, AT4G38760, AT4G38932, AT4G38940, AT4G39050, AT4G39110, AT4G39140, AT4G39270, AT4G39610, AT4G39838, AT4G39900, AT4G39986, AT4G40050, AT5G01070, AT5G01075, AT5G01460, AT5G01790, AT5G02420,
AT5G02460, AT5G02550, AT5G02830, AT5G03250, AT5G03440, AT5G03445, AT5G03944, AT5G03970, AT5G04160, AT5G04170, AT5G04238, AT5G04310, AT5G04440, AT5G04550, AT5G04860, AT5G04970, AT5G05100, AT5G05220, AT5G05670, AT5G05965, AT5G06270, AT5G06610, AT5G07080, AT5G07940, AT5G08391,
AT5G08480, AT5G08520, AT5G08560, AT5G09300, AT5G09560, AT5G09760, AT5G09800, AT5G09890, AT5G09975, AT5G10310, AT5G10750, AT5G10890, AT5G10900, AT5G10910, AT5G10946, AT5G11425, AT5G11460, AT5G11480, AT5G11490, AT5G11500, AT5G11700, AT5G11730, AT5G11850, AT5G12240, AT5G12360,
AT5G12400, AT5G12410, AT5G12900, AT5G13070, AT5G13100, AT5G13130, AT5G13250, AT5G13590, AT5G13620, AT5G13770, AT5G13970, AT5G13980, AT5G14020, AT5G14030, AT5G14390, AT5G14495, AT5G14940, AT5G15022, AT5G15080, AT5G15581, AT5G15700, AT5G15710, AT5G16040, AT5G16100, AT5G16170,
AT5G16230, AT5G16500, AT5G16520, AT5G16590, AT5G16720, AT5G17070, AT5G17073, AT5G17250, AT5G17600, AT5G17700, AT5G17980, AT5G18037, AT5G18040, AT5G18310, AT5G18490, AT5G18510, AT5G18650, AT5G18790, AT5G18800, AT5G18840, AT5G18910, AT5G18920, AT5G19240, AT5G19290, AT5G19340,
AT5G19930, AT5G19940, AT5G20500, AT5G20820, AT5G20840, AT5G20885, AT5G21020, AT5G21222, AT5G22930, AT5G23100, AT5G23360, AT5G23430, AT5G23850, AT5G24610, AT5G24710, AT5G24735, AT5G25210, AT5G25752, AT5G25754, AT5G25757, AT5G26146, AT5G26731, AT5G26770, AT5G27690, AT5G27730,
AT5G27860, AT5G28410, AT5G28491, AT5G28610, AT5G28615, AT5G28950, AT5G29044, AT5G29560, AT5G30495, AT5G32613, AT5G33300, AT5G34930, AT5G35200, AT5G36000, AT5G37240, AT5G37540, AT5G37860, AT5G38790, AT5G38850, AT5G39080, AT5G40030, AT5G40250, AT5G40630, AT5G40800, AT5G41400,
AT5G41670, AT5G41680, AT5G41870, AT5G42146, AT5G42420, AT5G42440, AT5G42490, AT5G42825, AT5G42950, AT5G42960, AT5G43100, AT5G43150, AT5G43180, AT5G43310, AT5G43560, AT5G43570, AT5G43870, AT5G45428, AT5G45430, AT5G45510, AT5G45700, AT5G45720, AT5G45840, AT5G46190, AT5G46460,
AT5G46710, AT5G46873, AT5G46877, AT5G46910, AT5G47030, AT5G47180, AT5G47460, AT5G47510, AT5G47540, AT5G47690, AT5G47800, AT5G48385, AT5G48412, AT5G48610, AT5G48770, AT5G49110, AT5G49680, AT5G50450, AT5G50780, AT5G50900, AT5G51110, AT5G51380, AT5G51560, AT5G51590, AT5G51770,
AT5G52450, AT5G52950, AT5G52960, AT5G52980, AT5G52990, AT5G53110, AT5G53140, AT5G53360, AT5G53480, AT5G53730, AT5G53750, AT5G53830, AT5G53880, AT5G54200, AT5G54375, AT5G54530, AT5G55040, AT5G55210, AT5G55220, AT5G55400, AT5G55520, AT5G55600, AT5G55610, AT5G55860, AT5G56240,
AT5G56350, AT5G56460, AT5G56530, AT5G56730, AT5G57070, AT5G57130, AT5G57270, AT5G57391, AT5G57400, AT5G57785, AT5G57910, AT5G58000, AT5G58300, AT5G58480, AT5G58490, AT5G59050, AT5G59060, AT5G59070, AT5G59790, AT5G59945, AT5G60060, AT5G60630, AT5G60710, AT5G60980, AT5G61090,
AT5G61120, AT5G61190, AT5G62130, AT5G62240, AT5G62350, AT5G62860, AT5G63270, AT5G63280, AT5G63390, AT5G63500, AT5G63940, AT5G64690, AT5G65300, AT5G65445, AT5G65590, AT5G65900, AT5G66010, AT5G66052, AT5G66330, AT5G66580, AT5G66930, AT5G66940, AT5G67410, ATAF1, ATAUX2-11,
ATB BETA, ATB' DELTA, ATCES1, ATCHX13, ATCSLC08, ATE2F2, ATG8H, ATK4, ATL43, ATL5, ATMAK3, ATML1, ATMPK8, ATNTH1, ATPUP13, ATR1, ATSIK, ATU2AF35A, AtVEX1, AVP1, AXL, AXS1, B160, BAC2, BAG6,
BAK1, BARD1, BARS1, BB, BBM, BBX21, BBX29, BBX31, BDG1, BEN1, BETA-TIP, BGAL3, BGLU5, BG_PPAP, BIK1, BIN2, BKI1, BME3, BNQ2, BOP1, BOP2, BPC1, BPC2, BR6OX2, BRC1,
BRCA2B, BRI1, BRM, BRX-LIKE3, BSL2, BUD2, BZIP25, BZIP27, bZIP52, BZIP61, CA1, CAC2, CB5LP, CBL6, CCoAOMT1, CCT1, CDC2, cdc2cAt, CDC45, CDF1, CDPK9, CEL2, CEL3, CESA4, CESA5,
CESA6, CHIP, CHR4, CHX14, CHX17, CHX26, CHX27, CIPK12, CKA3, ckl12, CKX2, CLASP, CLE10, CLE21, CLE26, CLL1, CMPG2, CNGC14, CNGC19, COBL11, COBL6, COL4, COP9, COR27, CPC,
CPK7, CPSF100, cPT6, CR4, CRB, CRC, CRF6, CRN, CSI1, CSLA02, CSLA07, CSLC5, CUC3, CVL1, CVP2, CW7, CYC3B, CYCB1;5, CYCD2;1, CYCD5;1, CYCD6;1, CYCP4;1, CYP707A3, CYP71A22, CYP76C4,
CYP78A5, CYP78A9, CYP79F2, CYP81D1, CYP81D11, CYP86A8, CYP87A2, CYP94C1, D6PK, D6PKL1, DAF1, DAR6, DCP5, DEAR2, DELTA-TIP, DGK2, DGL1, DHS1, DIC2, DiT1, DIT2.1, DJ1A, DMC1, DND1, DOF1,
DOF2, DOF2.4, DOF4.7, DOT5, DPA4, DRB2, DREB1A, DRG1, DRH1, DTX35, DWF1, DWF4, DYT1, DYW1, E13L3, EBS5, EDA7, EDD1, EEL, EHD2, EIF3B-2, EIF3C, EIF4A-III, eIF6B, EIL1,
EIN2, ELF6, EMB1025, EMB1241, emb1417, emb1473, EMB2421, EMB2453, EMB2656, emb2726, emb2746, EMB2756, EMB2794, EMB3114, EMF1, EML2, ENGase85A, ENO1, ENOC, EOL2, ER, ERD2, ERF1-2, ERF12, ERF13,
ERL1, ERL2, ERS1, ERS2, ESC, ETT, FAB1, FAB1C, FAD2, FAD3, FBP7, FBS2, FC1, FD, FEI1, FEI2, FER, FER2, FHIT, FLA11, FLA16, FLA8, FQR1, FRA1, FRA3,
FRO2, FRS6, FTSH11, ftsh4, FU, FUG1, FUS3, FZL, G3Pp4, GA1, GA2OX4, GAD, GALS2, GAMMA CAL1, GATA1, GATA11, GATA13, GATA2, GATA26, GATA27, GATA3, GATA4, GAUT12, GAUT7, GBF2,
GCN2, GDPD4, GH9B8, GH9C1, GH9C2, GID1B, GIF2, GIP1, GL2, GLCAK, GlcNAc1pUT1, GLR2.7, GLR5, GLT1, GLY2, GPAT6, GPDHp, GRF13, GRF4, GRF5, GRF6, GRP17, GRP2B, GRXS13, GSO1,
GSTF10, GTF2H2, GUN4, HAC5, HAI1, HAM1, Haspin, HB-12, HB-8, HB16, HB21, HB24, HB25, HB28, HB5, HB53, HB6, HCA2, HCF136, HCF244, HDA6, HDG1, HDG11, HDG12, HDG2,
HEC3, HEMC, HEME2, HEN2, HIPL2, HIPP27, HK5, HKL1, HLS1, HMG, HMG1, HMGB3, HMGB5, HOG1, HON5, HRB1, Hrd1A, HSFA2, HSFA6B, HSFA9, HSFB4, HSL1, HSP60, HTH, IAA1,
IAA12, IAA14, IAA2, IAA20, IAA7, IAA8, IAA9, IAMT1, ICR1, IDD14, IDD4, IDD7, IDL2, ILL6, ILP1, IMPA-4, INP1, IPP1, IPT2, IQD12, IQD14, iqd21, IQD31, IQD5, IRX12,
IRX3, ITN1, J3, JAG, JAR1, JAZ8, KAN, KAN2, KAN3, KAPP, KAT3, KCR1, KCR2, KCS1, KCS20, KDR, KEA4, Kin3, KINESIN-12B, KLCR1, KLCR3, KNAT1, KNU, KRP2, KT1,
KUP3, La2, LACS4, LAP2, LATE, LAX2, LBD16, LBD22, LBD25, LBD39, LBD5, LCB1, LCL1, LCV3, LEJ1, LFY, LHCA4, LIL3:1, LOG7, LOV1, LOX5, LPA3, LpxA, LpxB, LRR XI-23,
LSH1, LSH5, LSU3, LUG, LUL4, LYC, LYM1, LYM3, MAG1, MAKR5, maMYB, MAP65-8, MAP65-9, MAP70-5, MBD5, MCM5, MEE15, MEE47, MEE49, MEE62, MEKK1, MGP2, MIPS3, MIR156b, MIR156c,
MIR156d, MIR156e, MIR156f, MIR160a, MIR162a, MIR164b, MIR165a, MIR165b, MIR166b, MIR166f, MIR167a, MIR168b, MIR169b, MIR169m, MIR170, MIR171a, MIR172a, MIR172d, MIR319a, MIR394b, MIR869, MKP1, ML1, MLO8, mMDH1,
MMZ1, MNP, MOD1, MOR1, MOS2, MPK1, MPK20, MRE11, MRH1, MRLK, MTACP-1, MTM2, MUB1, MUB2, MUM4, MUR4, MURE, MUTE, MYB105, MYB110, MYB12, MYB16, MYB19, MYB20, MYB23,
MYB24, MYB3, MYB32, MYB4, MYB46, MYB47, MYB50, MYB58, MYB59, MYB60, MYB63, MYB67, MYB68, MYB7, MYB88, MYB94, MYB96, MYBC1, NAC007, NAC020, NAC023, NAC027, NAC045, NAC067, NAC075,
NAC076, NAC083, NAC085, NAC103, NAC6, NADK1, NARA5, NCS1, NDB3, NDL1, NDL2, NET1A, NF-YA10, NF-YA2, NF-YA5, NF-YB10, NF-YB12, NF-YB13, NF-YB3, NFD6, NGA2, NHX1, NIA2, NIG, NIK1,
NLP1, NOL, NOP10, NOXY38, nPAP, NPGR1, NPH3, NPX1, NRPB2, NRT1.1, NS2, NTT, NUB, NUDX1, OBE2, OBP1, OBP3, OEP16-1, OFP6, OLEO1, OPS, ORC1B, ORS1, OST1, P1R3,
PAH1, PAKRP1, PAO2, PAP13, PAP15, PAP20, PAP24, PATL1, PATL2, PBS1, PC-MYB1, PCS2, PDCB3, PDCB5, PDE149, PDE331, PDLP3, PDLP4, PERK5, PEX4, PFA-DSP2, PGI1, PGLP2, PGSIP4, PHIP1,
PHO2, PHOT2, PHT1;3, PHT4;2, PHV, PI, PIF3, PIF4, PIL2, PIL6, PIMT1, PIN1, PIP, PIP1C, PIP2;8, PIP2E, PIP5K6, PIRL5, PIRL8, PLA2-ALPHA, PLDALPHA2, PLDP1, PLIM2b, PLL4, PLP9,
PLT1, PME7, PMEAMT, PMEI2, PMR6, PMSR4, PNG1, POB1, POK2, POLA3, POLH, POR C, PP2-A14, PP2A-3, PP2A-4, PP2C5, PP2C52, PP2CA, PPL1, PRAF1, PRR9, PRT1, PRXQ, PSAT1, PSBP-2,
PSKR1, PSRP4, PSRP5, PSS1, PTAC17, PTB3, PTL, PUB43, PUM10, PUM23, PUM9, PVA12, PYL5, PYM, QKY, QRT2, QWRF4, RAB6A, RABA1b, RABA4B, RABA5d, RABA5E, RAC6, RAE1, RALFL34,
RAN3, RANGAP2, RAP, RBL2, RBL5, RBP47A, RBP47B, RBR1, RBX1, RCAR1, RCAR3, RD20, REM22, REV, REV1, RFI2, RGF3, RHA2A, RHM1, RHM3, RIC1, RIC7, RID2, RIN4, RING1A,
RING1B, RKF3, RKL1, RKP, RLP29, RLP51, RMA1, ROPGEF1, ROPGEF12, ROS4, RPK2, RPL, RPL21C, RPN1A, RPS5A, RPS9, RR12, RR19, RTFL15, RTFL2, RTFL21, RTFL3, RTFL4, RUP2, RVE8,
SAB, SAP5, SAR3, SAUR9, SBE2.2, SBP1, SCA3, SCAMP3, SCE1, SCL14, SCL33, SCL8, SCN1, SCO2, scpl22, scpl25, SDG16, SDG2, SDG29, SDH1-2, SDIR1, SE, SEP2, SERK2, SESA3,
SEU, SFH3, SFP2, SGR5, SHN1, SHN2, SHR, SHY2, SK 11, SK13, SK21, SK3, SK32, SKB1, SKL2, SKOR, SKS6, SLY2, SMB, SMO2-1, SMP1, SMT2, SMZ, SNC1, SNL2,
SNZ, SOFL2, SPCH, SPI, SPL1, SPL15, SPL2, SPL8, SPL9, SPP1, SPPA, SPPL4, SPT1, SPX4, SQN, SR34a, SRF8, SRG3, SRS7, SS3, SSP5, STP14, STY1, STY17, STY2,
SUB, SULTR2;1, SUMO5, SUO, SUP, SUS3, SUVH3, SUVH5, SVL1, SWEET10, SWEET16, SWEET17, SWEET8, SYN3, SYP112, SYP23, TAF7, TAPX, TAS3, TBL13, TBL19, TCP10, TCP14, TCP15, TCP24,
TCP8, TCX2, TET2, TGA9, TGH, THE1, TIC, TIM23-2, TK1b, TLP10, TLP7, TLP8, TOC1, TOC132, TOC64-V, TOC75-III, TOM1, TOM7-2, TOPP3, TPD1, TPL, TPPB, TPR14, TPR3, TRM15,
TRM24, TRM26, TRM27, TRM8, TRM82, TRM9, TRN2, TRY, TRZ1, TT16, TT2, TTA1, TTL1, TTL3, TTN1, TUB7, TY1, U2AF35B, U6-26, UBC17, UBC18, UBC22, UBC28, UBC33, UBP15,
UBP17, UBP1A, UBQ1, UCP5, UGT74F1, UGT76E2, UGT84A3, ULT1, UMAMIT17, UMAMIT19, UMAMIT23, UMAMIT28, UMAMIT30, UMAMIT32, UMAMIT34, UMAMIT40, UMAMIT7, UNE6, UNE7, UPL1, UPL2, UVI4-LIKE, VAB1, VAB3, VAD1,
VAMP711, VEL1, VGDH2, VHA-A, VIIIB, VIM5, VLN3, VPS35A, VPS46.1, VPS60.2, WIN1, WIP3, WNK1, WOX1, WOX10, WRKY11, WRKY12, WRKY14, WRKY27, WRKY28, WRKY31, WRKY54, WRKY56, WRKY57, WRKY7,
WRKY74, WSIP2, XBAT33, XIK, XPO1A, XTH28, XTH8, XTH9, YAB3, YAK1, YDA, YLS8, YUC4, YUC6, ZFN1, ZFN3, ZFP2, ZFP4, ZFP7, ZFP8, ZPR1, ZPR3, ZPR4
